Transcription factor: IRF3 (interferon regulatory factor 3)
Species: Homo sapiens
Database: ChEA3 tissue library, brain
Content: genes co-expressed with the factor in samples of this tissue

Co-expressed genes (300):
PPY, PRKCSH, C19orf48P, IL32, LAMA5, TRIM28, GANAB, BSG, PLXNB2, RP11-520P18.1, AC010894.4, CYP2D7, P4HB, MFGE8, BCAM, GRN, ACTN4, RP11-1E11.2, GS1-388B5.3, ADAM15, COL18A1, SNHG32, SLC4A2, PIEZO1, CAPN1,
EML3, MYO1C, SHC1, CALR, BRI3P1, RAB1B, CD151, DNM2, GAA, ACADVL, LMF2, PTK7, ZYX, SELENON, SBNO2, SLC7A5, RAVER1, GJD3, FBLN1, MCIDAS, CD81, PLOD1, GPX4, SEPTIN9, TMEM259,
ERF, PHF19, ARHGEF1, LRP10, C1RL, ARFGAP1, CC2D1A, RP11-1006G14.5, FASTK, NIBAN2, SIPA1, SLC12A4, TAGLN2, CDC42EP1, NFKB2, CNOT12, XAB2, RRAS, GIPC1, NDUFS7, MYL6, CYBA, LAMB2, RRBP1, ZNF877P,
GPAA1, TGFB1, BLVRB, MEMO1P4, BMP1, AC006328.1, AC012005.2, HSPG2, EPS8L2, LAMB1, SERPINH1, TCIRG1, C16orf86, MAN2B1, SCARF2, SMTN, RHOC, CYP21A2, CAVIN1, RPL8, SPPL2B, CCNL2, CSKMT, CGB7, CHPF,
TYK2, CSPG4P4Y, WDR6, DPP7, WBP1, RARG, LY6E, DMPK, ANAPC2, CTSD, FURIN, SEC61A1, FLII, CD7, ABCD1, FLNC, NRL, SYDE1, ARHGDIA, RP11-1K3.1, PGGHG, MYH9, SCRIB, RP11-488L18.4, SLC75A1,
SMG5, C16orf96, FXYD5, TMEM54, AGRN, ABCB5, RP11-478C6.1, PNPLA2, CHMP1A, PSMD3, NR1H2, S100A11, IRAK1, MVP, FLNA, TP53I13, TLN1, LONP1, SYMPK, TGFB1I1, SLC44A2, TPD52L2, NUCB1, PFN1, PLOD3,
TICAM1, CTB-60B18.22, EFEMP2, GPS1, SLC6A8, EHD1, FLNB, RP11-540D14.8, HLA-E, RNF167, KHSRPP1, GNB2, CNN2, SLC3A2, NDOR1, MAZ, NBEAL2, SSH3, GIGYF1, SPSB1, MAF1, NECTIN2, NT5DC2, SCAF1, CAPNS1,
ITPR3, GPRC5C, IL17RC, PFKL, RP11-575C1.1, MYOF, JUP, TMC5, TGM2, VASN, MRPL50P2, AKT1S1, NACC1, HDGF, HDAC7, RHOD, PNPLA6, ANO9, MAP3K11, FKBP10, SKIC2, MGAT4B, EEF1D, LRCH4, TSPAN4,
ANXA11, PDIA4, CAPN2, CD276, TMED9, U2AF2, NAGS, ZBTB7B, G6PC3, PBXIP1, ULK1, TEKTIP1, SPINT1, TRAF7, AKT1, MOGS, EHD2, DAG1, SCAMP4, TUBB4B, LRRC45, RHPN1, MLXIP, SEMA3F, LTBP3,
MYL9, RUSF1, EHBP1L1, TPM4, EIF4G1, YBX1P2, AC003002.6, ATG2A, HNRNPL, TMEM107, PTBP1, ARL2, ATG13, COPE, UBA1, ADAMTSL4, RAB11B, MAP3K6, PRDX5, BST2, GCN1, MBD3L2, LTBP4, AJUBA, DCAF15,
PKN1, NDE1, TBC1D10A, RIN3, PKP3, STARD3, SLC38A10, KIRREL1, GNA12, PPAN-P2RY11, MT2A, HDLBP, PDLIM7, FBRS, CST6, MAP2K2, TMEM238, LZTS2, TNK1, WDR45, ARSA, RPL39, LZTR1, QPCTL, PTPRF,
RNF224, ISX, LMNB2, HSD17B14, ISYNA1, CCAR2, MAP1S, PLP2, ARPC1B, PXN, LSR, MAP7D1, LGALS3BP, SACK1H, RPS4XP23, BTBD2, SLC33A2, OR4R1P, HMGA1, ENG, PRRX2, SPDYC, MAN1B1, ADRM1, ADAMTS13
